# damaged DNA binding (GO:0003684)

Organism: Caenorhabditis elegans
Source: WormEnrichr library GO Molecular Function GeneRIF
Set type: genes linked to the term through PubMed papers that mention both

Genes (10):
- pgl-3 (Guanyl-specific ribonuclease pgl-3)
- pgl-1 (Guanyl-specific ribonuclease pgl-1)
- C18H2.2 (pseudo)
- daf-16 (Forkhead box protein O)
- rad-51 (DNA repair protein RAD51 homolog)
- skn-1 (BZIP domain-containing protein;Protein skinhead-1)
- zhp-3 (Zip homologous protein 3)
- exo-3 (DNA-(apurinic or apyrimidinic site) endonuclease;exodeoxyribonuclease III)
- xpa-1 (XPA C-terminal domain-containing protein)
- msh-4 (pseudo)
